Organism: Danio rerio
Source: Gene Ontology annotations
Aspect: biological process
Evidence codes: IBA biological aspect of ancestor

Genes annotated directly (1):
- insig1 (insulin induced gene 1): involved in, IBA

GO term: SREBP-SCAP complex retention in endoplasmic reticulum
Any process in which the SREBP-SCAP complex is maintained in the endoplasmic reticulum and prevented from moving elsewhere. The SREBP-SCAP complex is formed by the association of sterol regulatory element binding protein (SREBP) and SREBP-cleavage-activating protein (SCAP). In the absence of sterols, the SREBP-SCAP complex is packaged into COPII vesicles and travels to the Golgi apparatus to be processed. In the presence of sterols, the complex binds ER-resident proteins such as INSIG, which retain the complex in the ER.
Identifier: GO:0036316
Parent terms: is a maintenance of protein localization in endoplasmic reticulum; is a negative regulation of SREBP signaling pathway; part of cellular response to sterol
